GO term: protein phosphatase 1 binding
Species: Candida tropicalis MYA-3404
Database: Gene Ontology annotations
Description: Binding to a protein phosphatase 1.
Identifier: GO:0008157
Parent terms: is a protein phosphatase binding
Aspect: molecular function
Evidence codes: IEA electronic annotation

Genes annotated directly (1):
- CTRG_00906 (protein phosphatase regulator): enables, IEA
